Organism: Drosophila melanogaster
Source: FlyEnrichr library GO Biological Process GeneRIF Predicted zscore
Set type: genes predicted for the term from their co-expression with genes already linked to it

Genes (41):
- Ack (Activated Cdc42 kinase)
- AGO2 (Argonaute 2)
- Akap200 (A kinase anchor protein 200)
- ana1 (anastral spindle 1)
- Atg16 (Autophagy-related 16)
- bel (belle)
- BubR1 (Bub1-related kinase)
- CaBP1 (calcium-binding protein 1)
- cmet (CENP-meta)
- cnn (centrosomin)
- Cul2 (Cullin 2)
- Cyfip (Cytoplasmic FMR1 interacting protein)
- Eb1 (Eb1)
- garz (gartenzwerg)
- Gp93 (Glycoprotein 93)
- hyd (hyperplastic discs)
- Iswi (Imitation SWI)
- Klp61F (Kinesin-like protein at 61F)
- kto (kohtalo)
- Ku80 (Ku80)
- Lasp (lasp)
- loco (locomotion defects)
- Map205 (Microtubule-associated protein 205)
- ncd (non-claret disjunctional)
- neb (nebbish)
- nesd (nessun dorma)
- Nup98-96 (Nucleoporin 98-96kD)
- pav (pavarotti)
- pcm (pacman)
- Pi3K68D (Phosphatidylinositol 3-kinase 68D)
- SAK (Sak kinase)
- scny (scrawny)
- scra (scraps)
- Smurf (SMAD specific E3 ubiquitin protein ligase)
- sti (sticky)
- TER94 (Transitional endoplasmic reticulum 94)
- Trap1 (Trap1)
- Ube3a (Ubiquitin protein ligase E3A)
- Uggt (UDP-glucose-glycoprotein glucosyltransferase)
- Usp47 (Ubiquitin specific protease 47)
- YME1L (YME1 like ATPase)

Gene list: regulation of synaptic activity (GO:0060025)
